GO term: euchromatin
Species: Candida parapsilosis CDC317
Database: Gene Ontology annotations
Description: A dispersed and relatively uncompacted form of chromatin that is in a transcription-competent conformation.
Identifier: GO:0000791
Synonyms: transcriptionally active chromatin
Parent terms: is a chromatin
Aspect: cellular component
Evidence codes: IEA electronic annotation

Genes annotated directly: located in, IEA (6):
- YCS4 (condensin subunit)
- MED7 (mediator complex subunit)
- SMC2 (condensin subunit)
- NUP85 (Nup85p)
- SSN3 (cyclin-dependent serine/threonine protein kinase)
- TOP2 (DNA topoisomerase 2)
